Organism: Candida tropicalis MYA-3404
Source: Gene Ontology annotations
Aspect: molecular function
Evidence codes: IEA electronic annotation

Genes annotated directly (1):
- CTRG_00756 (uncharacterized protein): enables, IEA

GO term: DNA 5'-adenosine monophosphate hydrolase activity
Catalysis of the reactions: a 5'-end adenosine-5'-diphospho-5'-2'-deoxyribonucleoside-DNA + H2O = a 5'-end 5'-phospho-2'-deoxyribonucleoside-DNA + AMP + 2 H+; and: a 5'-end adenosine-5'-diphospho-5'-ribonucleoside-2'-deoxyribonucleotide-DNA + H2O = a 5'-end 5'-phospho-ribonucleoside-2'-deoxyribonucleotide-DNA + AMP + 2 H+. Nucleophilic release of a covalently linked adenylate residue from a DNA strand, leaving a 5' phosphate terminus.
Identifier: GO:0033699
Synonyms: DNA 5'-adenylate hydrolase activity
Parent terms: is a pyrophosphatase activity
